Organism: Mus musculus
Source: UniBind robust binding sites (part 3 of 5)
Method: ChIP-seq peaks with a well-placed motif match, within 1000 bases of a transcription start site; from most of the collection's experiments

Genes with a site, most supported first, continued:
4930455G09Rik, Gm13062, Prdm2, Vwa1, Plekhn1, Lrrd1, Sri, Tmem243, Gm29254, Klhl7, Tmub1, ENSMUSG00000105858, Gm26608, Gm43386, Emilin1, Zfp512, ENSMUSG00000106950, Rbks, Babam2, Gm43811, Gm50482, Prr14l, Maea, Nicol1, Tnip2,
Gm42983, Gm43627, Gm42645, Gm43004, Rbm47, Guf1, ENSMUSG00000107291, Gm42571, Utp3, Odaph, Gm9484, Aff1, Zfp951, 2900026A02Rik, Tchp, Rnf10, Suds3, Gm37028, Rph3a, Atp2a2, Camkk2, Kdm2b, Ccdc62, Clip2, Gm42884,
Stx1a, ENSMUSG00000080473, Dtx2, Zcwpw1, Get4, Gpr146, Mad1l1, Lfng, Fbxl18, Tex26, Hsph1, N4bp2l2, 4930528H21Rik, Tmem168, ENSMUSG00000106873, Akr1b8, Bpgm, ENSMUSG00000080242, Fmc1, Gm23010, ENSMUSG00000076490, Trbj2-7, Trbj2-6, Tpk1, Zfp775,
C530044C16Rik, Snx10, Nod1, Tnip3, Cd8b1, Smyd1, Mat2a, Particl, Tgoln1, Pole4, Wbp1, Gm44287, Tet3, Dguok, Snrpg, H1f10, Gm5577, ENSMUSG00000106591, ENSMUSG00000097693, 1810044D09Rik, Slc25a26, Kbtbd8, ENSMUSG00000085413, Sumf1, ENSMUSG00000107751,
Gt(ROSA)26Sor, Zfp9, Bid, Lpar5, Gapdh, Itfg2, Klrc3, Crebl2, Pde6h, Plekha5, Aebp2, Etnk1, Bcat1, Etfrf1, Dnai7, Amn1, Gm15873, Gm18973, Kmt5c, U2af2, Gm45133, Clcn4, Mir5620, Zfp446, Ube2m,
Pnma8c, Vasp, Rtn2, Megf8, Hnrnpul1, Pld3, 2310022A10Rik, Zfp607b, Samd4b, Psenen, U2af1l4, Gm49396, Usf2, Gm17077, Hpn, 1600014C10Rik, Gm15517, Rpl13a, Tsg101, Nipa1, Mef2a, Ap3s2, ENSMUSG00000097699, Gm44991, Gm39043,
Tmem135, Gm44995, ENSMUSG00000109149, Rps3, Gm19182, Mir3102, Gm45344, Xntrpc, Rnf121, Xndc1, Trim12c, Gm22372, Eif3f, Tmem9b, 4930431P19Rik, Zfp143, ENSMUSG00000073867, B430319F04Rik, Zbed5-ps, Gm29759, Arhgap17, Sh2b1, Tufm, Ino80e, Hirip3,
Maz, Abraxas2, Ing1, Atp11a, Mcf2l, 5430421F17Rik, Letm2, ENSMUSG00000043794, Nsd3, Gm45411, Erlin2, Tti2, Snord13, Tex15, Gm8291, Spcs3, Gatad2a, Slc25a42, Cope, Ddx49, Gm3336, Ano8, Tent4b, Arl2bp, ENSMUSG00000070111,
Slc38a7, Tradd, Pard6a, Acd, Pskh1, Gm45752, Psmd7, Zfp821, Mir1957b, Znrf1, Gabarapl2, Kars1, Terf2ip, 1700030J22Rik, ENSMUSG00000097773, Snai3, Acsf3, Gm39271, Itgb1, Gm48674, Mmp12, Mmp10, Yap1, Gm45494, Mtmr2,
Raver1, ENSMUSG00000086016, ENSMUSG00000111497, ENSMUSG00000097439, Kri1, Tmed1, Prkcsh, Odad3, Gm48272, Gm31871, Sc5d, Pou2f3, Nectin1, A030010E16Rik, ENSMUSG00000105072, Gm26306, Mpzl3, Gm48840, Mir7086, Cul5, Gm16124, Slc35f2, Gm7395, ENSMUSG00000074284, Smad6,
Lctl, ENSMUSG00000095738, ENSMUSG00000095892, BC050972, Sltm, 4933433G15Rik, ENSMUSG00000065037, C920006O11Rik, Cd109, Cep162, Morf4l1, Gm16262, Atp1b3, 4930422M22Rik, Topbp1, Rrp9, Klhdc8b, Impdh2, Col7a1, Dhx30, Elp6, Gm42470, Gorasp1, Ttc21a, Ctnnb1,
Snrk, Ccr1l1, ENSMUSG00000110834, Hdac6, Rpgr, Med14, Gm14634, Fundc1, Timp1, Uxt, A230072C01Rik, Cul4b, Sash3, Elf4, Cd40lg, Snord61, Tasl, ENSMUSG00000084284, Dach2, Tmem35a, Gla, Hnrnph2, Phf8, Gm15267, Gm15157,
Sms, Rps6ka3, Pir, Mid1, Uty, Mrpl15, St18, ENSMUSG00000097797, Vcpip1, Gm39590, Tram1, Gm36947, ENSMUSG00000054493, Rpl7, Gm28095, Phf3, Plekhb2, Actr1b, 1700066B17Rik, ENSMUSG00000102985, Gm16894, ENSMUSG00000090243, Tex30, Wdr75, Ccdc150,
Gm36955, ENSMUSG00000103030, Hspd1, Hspe1, Boll, Satb2, ENSMUSG00000087022, Orc2, Gm15834, Casp8, Tmem237, ENSMUSG00000097573, Fzd7, Wdr12, ENSMUSG00000085965, Gm37198, Creb1, ENSMUSG00000100437, ENSMUSG00000102140, Idh1, Gm29114, Gm28580, ENSMUSG00000093956, Rufy4, Pnkd,
Tmbim1, Cnot9, Usp37, ENSMUSG00000093155, Gigyf2, Ube2f, Pam, Bcl2, Slc35f5, Acmsd, Srgap2, Fam72a, Rab29, Zbed6, Zc3h11a, Lax1, Mgat4f, Kdm5b, Timm17a, Csrp1, Gm26781, Colgalt2, Shcbp1l, Stx6, Qsox1,
Tdrd5, ENSMUSG00000103705, Mir199a-2, Dnm3os, Gm24940, Slc19a2, Tiprl, Mpzl1, Creg1, ENSMUSG00000091393, Gm16701, ENSMUSG00000102548, Uhmk1, 4930500M09Rik, ENSMUSG00000079137, Dedd, Alyref2, ENSMUSG00000094668, Pigm, Fh1, Smyd3, ENSMUSG00000055676, Gm37267, Pycr2, Wdr26,
Trp53bp2, ENSMUSG00000073482, Capn8, Spata45, Atf3, Ints7, Dtl, ENSMUSG00000100872, Gm32250, Zc3h12d, Hivep2, Gm48843, Gm24343, Gm48844, Ifngr1, ENSMUSG00000037535, L3mbtl3, Rwdd1, Gm48045, Fyn, ENSMUSG00000111131, ENSMUSG00000111293, ENSMUSG00000111368, Mcm9, Tbc1d32,
Anapc16, Ascc1, Lrrc20, D830039M14Rik, Supv3l1, 4930507D05Rik, Adora2a, Ggt1, Adarb1, Ube2g2, Gm47992, Pdxk, Palm, Kiss1r, R3hdm4, ENSMUSG00000095615, Gamt, Rps15, Klf16, Adat3, Scamp4, Mob3a, Izumo4, Dapk3, Cactin,
Zfp938, Fbxo7, ENSMUSG00000097692, Scyl2, 1500026H17Rik, Gm6859, Osbpl8, Nap1l1, Gm48403, Cct2, Mir763, Lemd3, Mir8104, Slc16a7, Cdk4, B4galnt1, Lrp1, ENSMUSG00000040195, Atp5f1b, Snord59a, ENSMUSG00000111947, Pan2, Gm29585, Pik3ip1, Gm12592,
Nf2, Mrps24, Urgcp, Ube2d-ps, Ddx56, ENSMUSG00000086839, Purb, Snora9, Snhg15, Gm24000, Sec61g, Actr2, Prorsd1, ENSMUSG00000085165, Sptbn1, Bod1, Lcp2, ENSMUSG00000064577, Rnf145, Dppa1, 9930111J21Rik2, Zfp62, Gfpt2, Rnf130, Slc36a2,
Mrpl22, Rnf187, Iba57, Or2w25, ENSMUSG00000098502, 4930412M03Rik, Tom1l2, Drc3, Gm45605, Gm12276, Snord49b, Snord49a, 2410006H16Rik, ENSMUSG00000085762, ENSMUSG00000087058, Pfas, Tmem107, Vamp2, Kcnab3os, Nlgn2, Tmem256, Tmem95, Arrb2, Psmb6, Zfp3,
ENSMUSG00000082983, ENSMUSG00000089224, Mettl16, Tsr1, Srr, Smg6, Timm22, Nsrp1, Mir423, Mir193a, Snord7, Taf15, Ccl5, Usp32, Ppm1d, Vmp1, Ptrh2, Dhx40, Trim25, Utp18, Mbtd1, Skap1, ENSMUSG00000075586, Gm11537, Nfe2l1,
Tbx21, Socs7, ENSMUSG00000085586, ENSMUSG00000093004, Pcgf2, Mien1, Gm12352, Gsdma, Krt24, Krtap2-4, Hap1, Stat5a, Coasy, Retreg3, Tubg1, ENSMUSG00000086283, Arhgap27, Myl4, Strada, Ddx42, Ccdc47, Ftsj3, Psmc5, Smarcd2, Nol11,
Rnf157, Tnrc6c, Gaa, Mcrip1, Tex19.1, Itsn2, Mycn, Gm18114, Slc66a3, Cimip5, Adam17, Gm49586, Klf11, Id2, Adi1, Cbll1, ENSMUSG00000112171, Ahr, Gm48236, Gm34047, Lsmem1, Gm17056, Mir1938, 1700031P21Rik, Sptssa,
Ralgapa1, ENSMUSG00000046747, ENSMUSG00000092949, Mbip, Mipol1, Prps1l3, Mgat2, Rpl36al, ENSMUSG00000099250, ENSMUSG00000105145, ENSMUSG00000105398, Vcpkmt, Trim9, ENSMUSG00000112945, Trmt5, Slc38a6, Mthfd1, Gm47525, Hspa2, 4930426I24Rik, Gphn, Rdh11, Rad51b, Dcaf5, Gm30025,
Susd6, Gm47941, S2bpcox16, Gm17191, ENSMUSG00000091947, Gm8358, ENSMUSG00000102029, Zfyve1, Numb, Nek9, Tmed10, Gm47819, ENSMUSG00000086689, Zc3h14, Calm1, Lyset, Moap1, Bcl11b, Ankrd9, Rcor1, Mark3, 2810029C07Rik, Gm15996, Inf2, Ighv9-4,
H4c12, H4c9, H2ac11, 4930557F10Rik, 4930586N03Rik, C230035I16Rik, H4c3, H4c1, D130043K22Rik, Gm29675, 4930447K03Rik, Gm6129, Eci2, Gm48703, Rpp40, Gm48746, Slc35b3, ENSMUSG00000096932, Pak1ip1, A730081D07Rik, ENSMUSG00000100071, Gfod1, Cenpp, Nol8, Iars1,
Spin1, Nfil3, Gm48623, Rnf44, Grk6, Ddx41, ENSMUSG00000114633, Hnrnpk, Isca1, ENSMUSG00000089875, Tpbpa, Slc35d2, Zfp458, Zfp456, Gm28041, Fastkd3, Mtrr, Tent4a, Srd5a1, Nsun2, Exoc3, Tmem161b, A230107N01Rik, Zfyve16, Mtx3,
Zbed3, ENSMUSG00000114348, ENSMUSG00000042590, Gm48533, ENSMUSG00000086092, 1700084D21Rik, ENSMUSG00000088814, Tmem267, 3110070M22Rik, Psmd6, Gm48860, Slc4a7, ENSMUSG00000099966, Ndst2, Vcl, Kat6b, ENSMUSG00000114232, Arf4, ENSMUSG00000090861, ENSMUSG00000114785, Actr8, Bap1, Phf7, Fbxo34, Supt16,
ENSMUSG00000097533, Gm37504, Traj26, Traj25, Traj15, Traj14, Lrp10, ENSMUSG00000115767, Thtpa, Ap1g2, Mdp1, ENSMUSG00000114820, Cpap, Zmym5, Phf11d, Cab39l, Setdb2, Mtmr6, Arl11, Neil2, 9630015K15Rik, Msra, Fhip2b, Fndc3a, Rcbtb2,
Htr2a, Tpt1, Gm4285, Kbtbd6, Scel, 4930432J09Rik, Gm48971, Mir18, Mir17, Mir17hg, Rap2a, Gm9395, Rai14, Dap, ENSMUSG00000115715, Gm34093, Pabpc1, Gm49312, Rims2, Sntb1, Zfat, ENSMUSG00000099958, Gm37042, Rhpn1, C030006K11Rik,
Zfp251, Txn2, Ift27, Gm49694, Tst, Mpst, Sh3bp1, Gm49510, Lgals1, Mir6956, Polr2f, 1700088E04Rik, Dnal4, Atf4, Ep300, ENSMUSG00000103520, Tob2, Snu13, Pacsin2, Parvg, Rtl6, Pus7l, Irak4, Tmem117, 4833422M21Rik,
Gm38144, Pfkm, Ccnt1, ENSMUSG00000091050, Tmbim6, Fam186a, Gm49492, Nckap1l, Mettl22, Carhsp1, Hapstr1, Clec16a, Rmi2, Litaf, ENSMUSG00000076258, Nde1, Ppm1f, Ranbp1, Trmt2a, Gnb1l, Rtl10, 2510002D24Rik, Gm28539, A930003A15Rik, ENSMUSG00000099233,
Gm49598, Parl, Eif2b5, Dvl3, Gm16618, Senp2, A230028O05Rik, AU015336, ENSMUSG00000116793, Parp9, Rabl3, Gtf2e1, Cd80, Timmdc1, Atp6v1a, Nectin3, Cip2a, Dzip3, Cblb, Filip1l, Or5k1b, Nrip1, E330011O21Rik, App, Cct8,
B130034C11Rik, Gm23210, Fam243, Dop1b, Zbtb21, A630089N07Rik, Prdm9, ENSMUSG00000116940, BC002059, Zfp54, Pkmyt1, Pgp, Ift140, Cramp1, Telo2, Tsr3, Gnptg, Ube2i, Metrn, Gm50367, Rps10, ENSMUSG00000087387, Gm49804, Taf11, Anks1,
Glo1, ENSMUSG00000089622, Ubash3a, Ephx3, ENSMUSG00000083522, ENSMUSG00000093516, Mrps18b, Ppp1r10, Cd2ap, Mad2l1bp, Polh, Xpo5, ENSMUSG00000062472, Trem3, Sgo1, Mydgf, Lonp1, Clpp, Ppp4r1, Ankrd12, Ndufv2, Washc1, ENSMUSG00000097154, Gm49905, Myl12b,
Dpy30, Gm31645, Birc6, Gm50020, Hnrnpll, 1110020A21Rik, Foxn2, Bambi, ENSMUSG00000073647, Gm50024, Svil, Mir1893, Gm28529, Esco1, Gm49970, Cdh2, Zfp35, ENSMUSG00000097363, Fam13b, ENSMUSG00000088059, Mir1949, Snhg4, Ndufa2, Ik, BC037039,
Fchsd1, Gm5820, Trim36, ENSMUSG00000103616, Fem1c, Ap3s1, Atg12, Slc12a2, Isoc1, Dctn4, ENSMUSG00000114210, Chmp1b, Gm50169, Afg3l2, Ptpn2, ENSMUSG00000110211, 4930503L19Rik, Stard6, Mbd2, Smad4, Lipg, Gm23301, Snord58b, Smad2, St8sia5,
ENSMUSG00000073532, ENSMUSG00000056682, Gm50424, Fbxo15, Tmx3, Gm23940, Kmt5b, Cdk2ap2, Aip, Pcx, 4930481A15Rik, Znrd2, Gm50387, Gm50343, Dagla, Slc15a3, ENSMUSG00000118027, Ms4a7, Zfp91, Lpxn, Gm44505, Gm50348, Vps13a, Pip5k1bos, Pum3,
Rfx3, Cd274, Ric1, Uhrf2, Prkg1, Sorbs1, Dntt, Mms19, Cwf19l1, Fbxw4, Hps6, Ldb1, Gbf1, Sufu, Gm19557, Gm26085, Eno4, Rab11fip2, ENSMUSG00000091378, Gm13185, Gm23118, Sec61a2, ENSMUSG00000085818, Echdc3, Gm13261,
Mir297a-4, Mir669h, Mir669i, ENSMUSG00000080686, Gm37766, Mllt10, Dnajc1, Gm13343, Otud1, Enkur, Thnsl1, Pnpla7, Mrpl41, Entpd2, Egfl7, Gm20532, Gm23969, Tsc1, Setx, Set, Gm14471, Dolpp1, BC005624, Usp20, Ass1,
Gm13442, Rabgap1, ENSMUSG00000098367, Epc2, Gm13535, Ermn, Pla2r1, Scn2a, Stk39, Phospho2, Cfap210, Myo3b, Dync1i2, Metap1d, ENSMUSG00000088302, Sp3, Chrna1os, Lnpk, ENSMUSG00000087205, ENSMUSG00000085015, Hnrnpa3, Gm24574, Fkbp7, Sestd1, Itprid2,
Gm13692, Med19, Tmx2, Gm28635, Fnbp4, Ptpmt1, Phf21a, Slc35c1, Caprin1, Kif18a, Gm13982, Eif2ak4, Nusap1, Oip5, Tmem87a, Ganc, Zfp106, Shc4, Gm52974, ENSMUSG00000085485, Mrps26, 4930473A02Rik, Spef1, Cdc25b, Sec23b,
Cstdc2, 3300002I08Rik, Gm23598, Trib3, 6820408C15Rik, Zcchc3, Pdrg1, Tspyl3, Chmp4b, Pigu, Mir695, Trpc4ap, 5730471H19Rik, Rab5if, Ndrg3, Mybl2, Fitm2, ENSMUSG00000053353, Ywhab, Dnttip1, Wfdc3, Neurl2, Pcif1, ENSMUSG00000085129, Gm14267,
Trp53rkb, Mocs3, Dpm1, ENSMUSG00000093752, Rae1, Rps21, Mir3091, Mir124a-3, ENSMUSG00000098051, Pex2, Pag1, Impa1, Snx16, Pde7a, ENSMUSG00000094007, Gm5148, Jade1, Nhlrc3, Gpr171, Mir8120, ENSMUSG00000103620, Gfm1, Ift80, Smc4, Fstl5,
Gm26984, ENSMUSG00000106508, Dclk2, Sh2d2a, Glmp, Syt11, Adam15, Ube2q1, Tpm3, Vps72, Mindy1, Adamtsl4, Gm21960, Prkab2, Sec22b, Gm15999, Cd2, Gm42679, Nras, Lrig2, Inka2, Gm43330, Cd53, Kcna2, Slc35a3,
Myoz2, Ap1ar, Egf, Lamtor3, Gm43689, Kyat3, Lmo4, Bcl10, Tmem68, Tgs1, Fam110b, Rab2a, ENSMUSG00000081884, Tmem67, Nbn, Osgin2, Ufl1, ENSMUSG00000083887, Spaca1, Ifnk, Tesk1, Sit1, Or13c7b, Zcchc7, Exosc3,
Hemgn, ENSMUSG00000098518, Nr4a3, Tex10, ENSMUSG00000083735, Elp1, Abitram, Zdhhc21, Gm12646, Mysm1, ENSMUSG00000086251, Alg6, Jak1, 0610043K17Rik, Cyb5rl, Coa7, Cdkn2c, Rad54l, ENSMUSG00000094405, Elovl1, Foxj3, Frg2f1, Mycbp, Fhl3, Oscp1,
Ago3, 5730409E04Rik, Rnf19b, 1700086P04Rik, Tmem234, Eif3i, Mecr, ENSMUSG00000083757, Rab42, Zdhhc18, Sh3bgrl3, Clic4, Crocc, ENSMUSG00000048406, Miip, Fv1, Mfn2, Disp3, Ube4b, Ctnnbip1, Spsb1, H6pd, Dnajc11, Hes3, Gm16008,
Pex1, Rbm48, ENSMUSG00000092698, Gm15730, Dbf4, Slc25a40, Abcb1a, Speer1m, 5031425E22Rik, Gm18038, Kmt2c, 1700096K18Rik, Insig1, Hadha, Hadhb, Agbl5, Slc30a3, Dnajc5g, Zfp513, Pisd, Msantd1, Wfs1, Rab28, Rell1, Klhl5,
Gm42725, Pds5a, N4bp2, ENSMUSG00000106978, Gm26725, Limch1, 1700019F05Rik, ENSMUSG00000106831, Gm33370, Gm33100, Hnrnpdl, Sec31a, Cops4, ENSMUSG00000087786, Coq2, ENSMUSG00000105097, 9430085M18Rik, Lrrc8c, Lrrc8d, Gm43817, Gm26872, A930041C12Rik, Gfi1, Atp5me, ENSMUSG00000118523,
ENSMUSG00000106028, Gtpbp6, Fbrsl1, Gm42596, Pus1, Ficd, Ssh1, Ung, Fam222a, ENSMUSG00000094377, ENSMUSG00000096243, Vsig10, ENSMUSG00000072688, Rfc5, ENSMUSG00000086075, Med13l, Adam1b, ENSMUSG00000104999, Mapkapk5, Adam1a, Gm42878, Ccdc63, P2rx7, Psmd9, Il31,
Sfswap, ENSMUSG00000104873, Mrps17, Kctd7, Gtf2ird2, Baz1b, Srrt, Gm43703, Zkscan14, Zkscan5, Gm15739, Gtf3a, Gm43152, N4bp2l1, Pon2, ENSMUSG00000098767, Gm42852, Snd1, Impdh1, Garin1a, Atp6v1f, ENSMUSG00000107012, Smkr-ps, Zc3hc1, 2210408F21Rik,
Akr1b1, Slc23a4, Trbv4, Trbv12-1, Zfp467, ENSMUSG00000107727, ENSMUSG00000107488, ENSMUSG00000099068, Vopp1, Tigd2, Gm43893, 2610300M13Rik, Serbp1, Eif2ak3, Rnf181, Vamp5, Kcmf1, ENSMUSG00000108264, Hk2, Rtkn, Nat8f4, Add2, Gm44095, Lrig1, Gm20705,
Rad18, Setd5, Creld1, ENSMUSG00000089134, Plxnd1, Gm43863, Bms1, Erc1, Rad52, ENSMUSG00000097831, Ninj2, Phc1, Cdca3, Usp5, Chd4, Mir7045, ENSMUSG00000101191, BC064078, Clec2f, Clec1a, Klrd1, ENSMUSG00000098115, ENSMUSG00000108065, Smim10l1, Etv6,
Gm43982, 4933406J09Rik, ENSMUSG00000108196, Cdkn1b, Gprc5a, Strap, Stk38l, Rps9, Isoc2b, Zfp444, Mzf1, Zc3h4, Six5, Cic, B9d2, Rab4b, Hipk4, Zfp60, Zfp974, Paf1, Med29, Catsperg1, Zfp420, Zfp74, ENSMUSG00000063623,
Gm26920, Zfp566, ENSMUSG00000093495, Alkbh6, Rbm42, Cep89, Faap24, Nudt19, ENSMUSG00000097509, Pop4, Gm28453, Zfp715, Zfp719, Pnkp, Nosip, Prrg2, Snord32a, ENSMUSG00000065628, Snord35a, Snord34, Mir5121, Pih1d1, Aldh16a1, Ldha, Htatip2,
Gas2, E030018B13Rik, Chsy1, Gm44734, Gm7580, Gm44835, Mrps11, Mrpl46, Pex11a, Wdr93, Ttll13, Snord15b, Neu3, Nup98, Trim68, Or51b6, Or52d1, Smpd1, Rrp8, Rpl27a, 4933406I18Rik, Pik3c2a, ENSMUSG00000108461, Ndufab1, Gm44985,
Gm44703, Atxn2l, ENSMUSG00000108357, Gm45110, Srcap, 1700008J07Rik, Oat, Zranb1, Or13a27, ENSMUSG00000110169, Syt8, Gm37235, Tnfrsf22, Stxbp2, Cers4, Rasa3, Coprs, Agpat5, Gm45237, Lsm1, Bag4, Hgsnat, ENSMUSG00000087981, Zfp703, Rnf122,
Mak16, Gm38414, Aga, Fbxo8, Cep44, ENSMUSG00000110289, Hpf1, Gm16178, Gm24580, Gm19170, Ints10, Slc18a1, Gm10033, Sugp1, Mau2, Pik3r2, ENSMUSG00000100691, Dda1, Gtpbp3, Mvb12a, Gm45735, Hmox1, Mmaa, ENSMUSG00000097174, Smarca5,
Gm5354, Ddx39a, 1700067K01Rik, Mir8111, D8Ertd738e, Trir, Gpt2, Rbl2, Gm7418, Cnot1, 4930513N10Rik, Ces2c, ENSMUSG00000089748, Sntb2, Nfat5, Ctrb1, Mir7076, Cmip, Meak7, Gins2, Klhdc4, ENSMUSG00000077421, ENSMUSG00000097812, Aprt, ENSMUSG00000064450,
Cdk10, Fanca, Irf2bp2, Gm31718, Gm10722, Gm10719, Cwf19l2, Msantd4, Gm47105, Cep295, Fbxl12, Ubl5, Ppan, Icam5, Mir1900, Gm47079, Fdx2, Gm49373, Tyk2, Anln, Gm8031, Vps26b, Ncapd3, ENSMUSG00000053889, Ccdc15,
ENSMUSG00000110981, Gm23326, Gm47255, ENSMUSG00000110972, H2ax, Gm48853, Ddx6, ENSMUSG00000110773, Pcsk7, Rnf214, Idh3a, Rcn2, Gm18996, Fam219b, ENSMUSG00000097445, Edc3, Cyp11a1, ENSMUSG00000111180, Fem1b, Aagab, Iqch, Dis3l, Ice2, Aqp9, ENSMUSG00000096559,
Atosa, Leo1, Tmod3, Lysmd2, Gclc, Gm34829, Gsta4, Cdc50a, 4930429F24Rik, Phip, ENSMUSG00000111839, Gm48821, Tent5a, Bcl2a1b, Gm29094, 4930524O08Rik, Chst2, U2surp, Gm28424, Manf, ENSMUSG00000090207, Hyal3, Naa80, Gmppb, Rnf123,
Qrich1, Ndufaf3, ENSMUSG00000103103, Slc26a6, Pfkfb4, Gm38004, Klhl18, Cmc1, Gm17399, Oxsr1, Ccr8, Eif1b, D830035M03Rik, Entpd3, Rpl14, Clec3b, Lars2, Gripap1, Gm10490, Kdm6a, Gm14636, Mir5617, Wdr44, Rpl39, Stag2,
Arhgap4, Emd, Fam50a, G6pdx, ENSMUSG00000081418, Las1l, Taf1, Abcb7, Apool, Cenpi, Gprasp1, Armcx5, A230072E10Rik, Sat1, Prdx4, Mbtps2, ENSMUSG00000083127, Gm15188, Rab9, Rgs20, Adhfe1, Gm15818, Slco5a1, Gm38380, Eya1,
Gm7568, Tmem70, Tmem14a, Rab23, Bag2, Mir5103, ENSMUSG00000102336, Gm37335, Neurl3, Lman2l, Cnnm3, Sema4c, ENSMUSG00000087589, Cox5b, Gm18828, ENSMUSG00000095944, Vwa3b, Mrpl30, Mitd1, Chst10, Gm37309, Rpl31, Cnot11, Il18r1, ENSMUSG00000094136,
ENSMUSG00000095757, Gm31812, Gls, Nemp2, Inpp1, Hibch, Asnsd1, Gm28551, Asdurf, Gm28779, Hecw2, Mars2, ENSMUSG00000086795, ENSMUSG00000102549, Pikfyve, Ikzf2, Atic, Tns1, Mir1928, Aamp, Rnf25, Stk36, Ttll4, Gmppa, Chpf,
Tmem198, Gm37262, Mff, ENSMUSG00000097564, Tm4sf20, Itm2c, Gpr55, Nucleolin, ENSMUSG00000073627, Pde6d, Cops7b, Gm37967, Eif4e2, Ugt1a10, Hjurp, Scly, Per2, Ndufa10, Stk25, Gm28536, Dtymk, D2hgdh, St8sia4, Macir, Gm29461,
Phlpp1, Gm20753, Tmem37, Ccnt2, 2900009J06Rik, Rab3gap1, Cxcr4, ENSMUSG00000089256, Slc41a1, Btg2, ENSMUSG00000097988, Arl8a, Lad1, Inava, Camsap2, Gm28556, Nek7, Glrx2, Uchl5, Ro60, Gm29170, Swt1, Trmt1l, Edem3, Gm28610,
Cep350, ENSMUSG00000102833, Fam163a, Abl2, Gm37729, Klhl20, Mettl13, Gm32569, Gpr161, ENSMUSG00000088246, Nuf2, Fcgr4, Tomm40l, Ndufs2, Ufc1, Mir7683, Ncstn, Copa, Igsf9, Or10j3, Or10aa3, Exo1, Mir350, Adss2, Stum,
Lin9, Gm37431, Gm37986, Mtarc2, Rrp15, ENSMUSG00000097784, Gm37074, Hhat, Cd46, Cr1l, Mtrf1l, Tab2, Heca, Slc35d3, Hbs1l, Ncoa7, Nt5dc1, ENSMUSG00000046463, Marcks, Mfsd4b3-ps, Wasf1, Cdc40, Cd24a, ENSMUSG00000111377, Atg5,
Cep85l, Gm47641, LOC100504180, Septin10, Sowahc, ENSMUSG00000112058, Rufy2, Cdk1, Ube2d1, Rab36, Cabin1, Gstt3, Gm20441, Gstt2, Derl3, Gm867, Slc19a1, Slx9, Pfkl, Hacl2, Gm7842, ENSMUSG00000112674, Cdc34, Bsg, Gm25794,
Arid3a, Wdr18, Tmem259, Abca7, Polr2e, Mbd3, Ap3d1, Dot1l, Map2k2, ENSMUSG00000053603, ENSMUSG00000090230, Hmg20b, Dohh, Tle5, AU041133, Glt8d2, Chst11, Nopchap1, Rfx4, Ascl4, Rtcb, Gnptab, Cdk17, Amdhd1, Ccdc38,
Metap2, Fgd6, Vezt, Gm49628, Gm49167, ENSMUSG00000088608, Gm48521, Dusp6, Otogl, Gm28592, ENSMUSG00000093404, Cpsf6, 4933411E08Rik, Dyrk2, Gm35696, Mon2, Avil, Mbd6, ENSMUSG00000092593, Inhbe, R3hdm2, Stac3, Spryd4, Coq10a, Rnf41,
Myl6, Rpl41, Pa2g4, Dgka, Pym1, Dnajc14, Itga7, Tmt1b, Gm18755, ENSMUSG00000087111, Selenom, Tbc1d10a, Gm11961, Tmed4, Fignl1, C1d, Ehbp1, Mtif2, Rps27a, Clhc1, Chac2, Mpg, Nprl3, Efcab9, Fgf18,
Spdl1, Nudcd2, Hmmr, Ebf1, Gm37695, Lsm11, Thg1l, Sox30, Sft2d1rt, Med7, Timd7-ps, Or2y13, Mapk9, Gm26542, Zfp354b, Hnrnpab, Ppp2ca, Skp1, Rps2-ps4, Carinh, ENSMUSG00000081098, Gm12223, Anxa6, Larp1, Guk1,
Wnt9a, Snap47, Jmjd4, Mprip, Rai1, Llgl1, Flii, Ncor1, Elac2, Rnf227, Acap1, ENSMUSG00000084251, Gm21988, Rnasek, Spag7, Ankfy1, Mnt, Gm28180, Wdr81, Rilp, Abr, Eral1, Fam222b, Rab34, Wsb1,
Crlf3, Cct6b, Zfp830, Slfn1, Pex12, Rasl10b, ENSMUSG00000083664, Hnf1b, Myo19, Pigw, Brip1os, Gm26439, Mir21a, Cltc, Gm22387, ENSMUSG00000099291, ENSMUSG00000104856, Msi2, Cox11, Stxbp4, Luc7l3, Rsad1, Lrrc59, ENSMUSG00000085578, 4833417C18Rik,
Cbx1, Gm11524, Gm11532, Scrn2, Gm11572, Lasp1, Stac2, Cdk12, Ppp1r1b, Ikzf3, Zpbp2, Gsdma2, Psmd3, ENSMUSG00000085955, Gm22059, Msl1, Gjd3, Igfbp4, ENSMUSG00000083666, Krtap9-21, ENSMUSG00000091478, Klhl11, Tubg2, Rundc1, Gm27029,
Ptges3l, Nbr1, Brca1, Rdm1, ENSMUSG00000065767, Dhx8, Etv4, Hdac5, Mir8101, Ubtf, Dcakd, Hexim1, Plekhm1, Kansl1, Efcab3, Tanc2, Tcam1, Ddx5, 1810010H24Rik, Gna13, Gm11696, Wipi1, Abca8b, Cdc42ep4, Ttyh2,
Nherf1, Fads6, ENSMUSG00000085651, Armc7, Gga3, Mrps7, Unc13d, Wbp2, Fbf1, Srp68, Sphkos, Gm16045, Pgs1, Cbx4, Rnf213, Csnk1d, Sectm1b, Ogfod3, Hexd, Fn3k, Metrnl, Cenpo, Ptrhd1, Gm3625, Pum2,
Ttc32, Smc6, Gen1, Cyria, Lpin1, Cmpk2, Gm25913, F730043M19Rik, Hdac9, Sostdc1, Etv1, Arl4aos, Scin, Lrrn3, Gm15902, Scfd1, Strn3, Hectd1, ENSMUSG00000064663, ENSMUSG00000064489, ENSMUSG00000112412, Egln3, Ppp2r3c, Prorp, Brms1l,
Mia2, Gm24233, Gm47869, Mis18bp1, 9330151L19Rik, Gm49383, Nemf, Arf6, ENSMUSG00000052673, Sav1, ENSMUSG00000113278, Gm48823, Snapc1, Ppp2r5e, Max, Gm48226, Pigh, Gm28370, Gm48242, Dpf3, Aldh6a1, Lin52, Zc2hc1c, Snw1, Sel1l,
Atxn3, Cpsf2, ENSMUSG00000095174, Ubr7, Gm20604, Gon7, Gm28051, Dicer1, Gm47650, Ccdc85c, Cyp46a1, Evl, Yy1, Gm34220, Ppp2r5c, Dync1h1, Gm35558, Gm48248, Coa8, Bag5, Siva1, Clba1, Tedc1, Ighv8-6, Net1,
1700016G22Rik, Pitrm1, Pfkp, Idi1, Gm48574, Zmynd11, Actn2, Heatr1, Mplkip, Or2b6, ENSMUSG00000105014, H4c11, H1f5, H3c11, H2bc22, H2ac22, H2bc12, H2ac12, ENSMUSG00000104608, ENSMUSG00000105433, H2bc9, H3c7, H2bc7, H2ac7, ENSMUSG00000088030,
Hfe, H1f2, H4c2, ENSMUSG00000075029, Gm11339, Acot13, Tdp2, Gm47259, Exoc2, ENSMUSG00000056257, D930007J09Rik, Serpinb6b, Gm47065, Fam50b, Fars2, Lyrm4, Riok1, ENSMUSG00000114585, ENSMUSG00000085759, Gm47460, ENSMUSG00000089131, Dek, ENSMUSG00000114681, Rnf144b, ENSMUSG00000095214,
Fam120a, Auh, Gm2762, Zfp346, Tmed9, Pcbd2, Qng1, Rmi1, Golm1, Tut7, ENSMUSG00000114354, Dapk1, Prxl2c, Cdk20, ENSMUSG00000113696, Ptdss1, Mterf3, Zfp759, Zfp429, Zfp874a, Gm38307, Zfp729b, Ndufs6, Mrpl36, Erap1,
Pcsk1, Arb2a, Arrdc3, Gm48566, Polr3g, Mblac2, Ccnh, Ssbp2, Jmy, Hmgcr, Ankra2, Utp15, Gm21976, Map1b, Gm26559, Gtf2h2, Cenph, Slc30a5, ENSMUSG00000084860, Gpbp1, Gm15287, Map3k1, Slc38a9, Hmgcs1, Dnase1l3,
ENSMUSG00000114789, ENSMUSG00000114586, Nudt13, Ecd, Fam149b, Vdac2, Ppif, Eaf1, Mettl6, Ercc6, Arhgap22, Gm49037, Txndc16, Gpr137c, Cdkn3, Gmfb, Wdhd1, Socs4, Gm49150, Tmem260, Parp2, Rpph1, Osgep, Apex1, Trdv2-2,
Gm43647, Traj3, Traj2, Psmb5, Acin1, 1700123O20Rik, Pabpn1, Ngdn, Zfhx2, Irf9, Tm9sf1, Gm49747, Dhrs1, Nop9, Cbln3, Khnyn, Ift88, Lats2, Gm49361, Zdhhc20, ENSMUSG00000090881, Cdadc1, ENSMUSG00000021983, 4930563I02Rik, ENSMUSG00000101797,
Kpna3, Spryd7, Ints6, Ctsb, Bnip3l, Lpar6, Rb1, Siah3, Gm48931, Akap11, Cnmd, Fbxl3, Mycbp2, Rbm26, Mir6390, Gm49768, C6, Card6, Ptger4, Cplane1, Lmbrd2, Skp2, Mtmr12, Gm49214, Marchf6,
Ywhaz, Gm49090, Ext1, 9130401M01Rik, Gm22488, Mtss1, Gm37947, Ndrg1, ENSMUSG00000091412, Ptp4a3, Ly6e, ENSMUSG00000101132, Eef1d, Tigd5, Mroh1, Slc33a2, Arhgap39, Zfp7, Gm49527, Cacng2, ENSMUSG00000092375, Nol12, Kdelr3, Pdgfb, Sack1f,
Xpnpep3, St13, Pmm1, Cyb5r3, Gm49463, Mcat, Zbed4, Ncaph2, Lmf2, Arsa, C230037L18Rik, Alg10, Mir7648, 9430014N10Rik, ENSMUSG00000095638, Tmem106c, Senp1, ENSMUSG00000097150, Rnd1, Prkag1, Lmbr1l, Tuba1a, Gm49450, C1ql4, Kcnh3,
Bcdin3d, Gm25897, Larp4, ENSMUSG00000100084, Dip2b, Gm27209, Gm16031, Gm49501, Aaas, Gm36246, ENSMUSG00000088286, Sp1, Atf7, Tfap4, Coro7, Mgrn1, Glyr1, Ubn1, Pmm2, Tmem186, Ciita, ENSMUSG00000087384, Tnp2, Prm1, Gm49960,
Ercc4, Gm25276, Gm49538, Mzt2, Cebpd, Dnm1l, Mapk1, Snap29, Pi4ka, Dgcr6, Comt, Txnrd2, Cdc45, Ufd1, Abcc5, Alg3, Eef1akmt4, Eef1ece2, Clcn2, ENSMUSG00000088758, Gm5962, Tra2b, Gm49582, ENSMUSG00000116847, Il1rap,
Ncbp2, Ncbp2as2, Rnf168, ENSMUSG00000083903, Iqcg, Rpl35a, Itgb5, Hacd2, ENSMUSG00000116840, Gm23518, Gm49662, Adprh, Igsf11, Spice1, Cfap44, Cd200r3, Cd200l1, Nfkbiz, ENSMUSG00000116919, Tbc1d23, Riox2, Gbe1, Btg3, Gm49708, Gm49709,
Hunk, Mis18a, Synj1, ENSMUSG00000116834, Hlcs, Ttc3, Vps26c, Gm41505, Ets2, Lca5l, 4930517M08Rik, Arid1b, Tulp4, ENSMUSG00000023809, 6530411M01Rik, Qki, ENSMUSG00000099384, Wdr27, 1600012H06Rik, Lix1, Fpr2, Fpr3, Zfp943, Zfp942, Zfp994,
Casp16, Gm53023, Pdpk1, Rnps1, D330041H03Rik, Mlst8, Tsc2, Nthl1, Nherf2, Tbl3, Mapk8ip3, Clcn7, Ciao3, Rhot2, Rab40c, D630044L22Rik, Luc7l, Gm50275, Phf1, Zbtb9, Gm50253, Ggnbp1, Uqcc2, Gm49874, Fkbp5,
Stk38, ENSMUSG00000117007, Gm26885, Rnf8, ENSMUSG00000098374, ENSMUSG00000117376, Abcg1, Wdr4, Gm50103, Ndufv3, Rrp1b, Gm26549, Zfp870, Cyp4f13, Zfp763, Hnrnpm, Angptl4, H2-K2, Gm50335, H2-DMb2, Btnl2, Btnl7-ps, Tnxb, Msh5, Abhd16a,
Ncr3-ps, Vars2, ENSMUSG00000093921, 4833427F10Rik, H2-T24, Trim39, Cdc5l, B230354K17Rik, Vegfa, Slc22a7, Ttbk1, Rrp36, Cnpy3, ENSMUSG00000096361, Taf8, Gm20517, Bysl, Med20, Treml2, Nfya, Rftn1, Gm9191, Tbc1d5, Tnfaip8l1, Nrtn,
Mllt1, Alkbh7, Gtf2f1, ENSMUSG00000109739, Khsrp, Gm11110, Gpr108, Pja2, Gm17133, Ndc80, Mettl4-ps1, Gm22858, Snord53, Ehd3, Spast, Slc30a6, Crim1, ENSMUSG00000117648, Strn, Cdc42ep3, ENSMUSG00000117375, C430042M11Rik, Thada, Mcfd2, 0610012D04Rik,
Msh6, ENSMUSG00000117582, Map3k8, 4833419F23Rik, Gm50096, ENSMUSG00000117548, Mpp7, Cetn1, Thoc1, Snrpd1, Riok3, ENSMUSG00000117573, Taf4b, E430002N23Rik, Trappc8, Mir6360, Gm16558, Sap130, Iws1, Pkd2l2, Cdc23, Etf1, Zmat2, Taf7, Pcdhgc4,
Diaph1, Rell2, Pcdh12, Rnf14, Spry4, ENSMUSG00000118257, Arhgap26, 1700065O20Rik, Phax, Aldh7a1, ENSMUSG00000118153, Gm19519, Cd74, Ppargc1b, Fbxo38, Spink10, St8sia3os, Gm50228, Gm30641, 4930546C10Rik, Mex3c, Gm26202, BC031181, Gm50313, Pstpip2,
Naa12, Txnl4a, Mbp, ENSMUSG00000118012, Socs6, Gm45871, Cpt1a, Tesmin, Chka, ENSMUSG00000082848, Mir6985, Rbm4b, Zdhhc24, AI837181, Mus81, ENSMUSG00000117966, Kat5, Mrpl49, Fau, Vps51, Prdx5, Trmt112, Plcb3, Cox8a, Rcor2,
ENSMUSG00000099923, Plaat5, Slc22a8, Snord22, Gm24453, Gm24452, Gm23246, Gm22744, Gm22680, Nxf1, Zbtb3, Bscl2, Mta2, ENSMUSG00000114220, Incenp, Fth1, Fads1, Myrf, Dtx4, Gm4952, Or5b94, Gm50277, Gm50280, Zng1, Dmrt1

Transcription factor: Batf (basic leucine zipper transcription factor, ATF-like)
